Organism: Rattus norvegicus
Source: Gene Ontology annotations
Aspect: biological process
Evidence codes: ISO sequence orthology

Genes annotated directly (1):
- Epha2 (Eph receptor A2): acts upstream of or within, ISO

GO term: notochord cell development
The process whose specific outcome is the progression of a notochord cell over time, from its formation to its mature structure. Cell development does not include the steps involved in committing a cell to a specific fate.
Identifier: GO:0060035
Parent terms: is a cell development; part of notochord cell differentiation
